# cytoplasmic vesicle

Organism: Candida tropicalis MYA-3404
Source: Gene Ontology annotations
Aspect: cellular component
Evidence codes: IEA electronic annotation

A vesicle found in the cytoplasm of a cell.

Genes annotated directly (3):
- FLC1 (putative flavin adenine dinucleotide transporter): located in, IEA
- GPR1 (Gpr1p): located in, IEA
- WH11 (Wh11p): located in, IEA

Further genes annotated to more specific terms (20):
- ABG1 (Abg1p)
- SEC26 (coatomer subunit beta)
- CTRG_01189 (uncharacterized protein)
- SEC24 (COPII subunit)
- YPT53 (Rab family GTPase)
- DAP1 (Dap1p)
- CTRG_05230 (coatomer subunit epsilon)
- SEC23 (GTPase-activating protein)
- CTRG_02141 (coatomer subunit alpha)
- STV1 (Stv1p)
- VPS21 (Rab family GTPase)
- CTRG_02389 (uncharacterized protein)
- SEC2 (guanine nucleotide exchange factor)
- CTRG_05081 (uncharacterized protein)
- CTRG_05082 (uncharacterized protein)
- YPT52 (Rab family GTPase)
- CLC1 (Clc1p)
- CHC1 (clathrin heavy chain)
- SEC21 (coatomer subunit gamma)
- SNF7 (ESCRT-III subunit protein)

Identifier: GO:0031410
Parent terms: is a intracellular vesicle; part of cytoplasm
Child terms with annotated genes: endosome (6); Golgi-associated vesicle (6); transport vesicle (9); coated vesicle (12); endocytic vesicle (1); cytoplasmic vesicle membrane (13); secretory vesicle (1)
